Organism: Macaca mulatta
Source: Gene Ontology annotations
Aspect: biological process
Evidence codes: IBA biological aspect of ancestor; IEA electronic annotation

Genes annotated directly (1):
- PSAP (prosaposin): involved in, IEA; IBA

Genes annotated directly: involved in, IBA; IEA (4):
- ANGPTL8 (angiopoietin like 8)
- LACTB (lactamase beta)
- PSAPL1 (prosaposin like 1)
- TM6SF2 (transmembrane 6 superfamily member 2)

Genes annotated directly: involved in, IEA (15):
- ADIPOR1 (adiponectin receptor 1)
- C1QTNF2 (C1q and TNF related 2)
- CERS2 (ceramide synthase 2)
- GPS2 (G protein pathway suppressor 2)
- HELZ2 (helicase with zinc finger 2)
- HNF4A (hepatocyte nuclear factor 4 alpha)
- MACROH2A1 (macroH2A.1 histone)
- MTOR (mechanistic target of rapamycin kinase)
- NCOA2 (nuclear receptor coactivator 2)
- NR1D1 (nuclear receptor subfamily 1 group D member 1)
- NR1D2 (nuclear receptor subfamily 1 group D member 2)
- PRKAA2 (protein kinase AMP-activated catalytic subunit alpha 2)
- SCP2 (sterol carrier protein 2)
- SPHK1 (sphingosine kinase 1)
- SPHK2 (sphingosine kinase 2)

Further genes annotated to more specific terms (199):
HTR2C, REST, LDLR, IFNG, PRKACA, ASAH1, KAT2B, APOE, CIDEC, DCAF5, ENPP7, PDK1, GLTP, NR1H4, PITPNM2, EPHX2, ERLIN1, PDGFB, AQP8, SNAI2, PPARG, BMP2, FGF1, ABCA2, ACSL3,
PRKAA1, ANGPTL3, FGF19, MTMR3, FABP5, KLHL25, PDE3B, ABHD6, PDK4, ABCD1, APOC1, APOA1, HCAR1, SREBF2, TTC39B, LPGAT1, ERLIN2, MFSD2A, APPL2, KAT5, ABCA3, MBOAT7, SIK1, MID1IP1, CD74,
TPK1, GGCX, DISP3, PCK1, PLIN5, PLA2G3, ANGPTL4, CNEP1R1, INSIG1, CHP1, ARV1, IRS2, PLPBP, RARRES2, DGKH, TYSND1, AKT1, WDTC1, PIBF1, CREB1, BGLAP, TNF, NR1H2, DGKQ, TMX1,
CIDEA, PAQR3, LONP2, SLC27A1, SORL1, ELOVL5, STARD4, ABCD2, PROX1, EIF6, CYP7A1, MTMR2, PPARA, IL1B, PAQR4, PGK1, ABCG4, MLXIPL, PPARD, GNB3, PDK3, GNAI1, BMP5, ZNF346, ADRA2A,
GPER1, SPATA18, ABCG1, ABCB11, HPGD, PDK2, AKT2, RORA, HTR2B, BMP6, DNAJC19, APOA2, FAM120A, SNAI1, MTMR9, PNPLA2, FMO5, A0A5F8AAQ7, COP1, SCAP, SLC45A3, NCOR1, PITPNM1, ASXL3, A0A5F7ZRZ2,
ALK, CH25H, SOX9, PLA2G6, CIDEB, PRMT3, LOC699486, SREBF1, MARCHF6, OSGIN1, FSHB, SCT, IRS1, GDF15, NFKB1, C3, PLIN1, PLAA, LPCAT3, PDP1, CCDC3, GIP, STAR, APOH, DKK3,
SAMD8, INS, CLCN2, MLYCD, ABHD5, SIRT1, ADRB3, SIRT4, CGA, PLCH2, SIRT2, MAPK1, HTR2A, BCKDK, ACACB, PDPR, FANCD2OS, ENDOU, APOA4, H6PD, APOC1A, EGR1, AKR1C1, FABP3, PRKAG2,
NR1H3, APOA5, PDGFA, APOD, SLC22A13, GPR146, UBR4, AVIL, SCARB1, BRCA1, PAK4, PRKCD, THRSP, PTGS2, F6ZRF7, KIF12, WNT4, NR0B1, ADIPOQ, LOC711440, TRIB3, DAGLB, ACADVL, ETFBKMT

GO term: regulation of lipid metabolic process
Any process that modulates the frequency, rate or extent of the chemical reactions and pathways involving lipids.
Identifier: GO:0019216
Synonyms: regulation of lipid metabolism
Parent terms: is a regulation of primary metabolic process
Regulates: regulates lipid metabolic process
Child terms with annotated genes: regulation of fatty acid metabolic process (72); regulation of steroid metabolic process (64); regulation of isoprenoid metabolic process (3); negative regulation of lipid metabolic process (72); positive regulation of lipid metabolic process (87); regulation of lipid biosynthetic process (130); regulation of lipid catabolic process (47); regulation of lipoprotein lipid oxidation (1); regulation of triglyceride metabolic process (29); regulation of phospholipid metabolic process (26)
